DLX1 (distal-less homeobox 1)
Homo sapiens, TFLink, small- and large-scale evidence

Targets (3531):
USP8, ARHGAP5, ACOT2, ZFHX3, GPATCH8, TSFM, KCNAB2, NUDCD1, MITD1, CYB561D2, PRKAB2, PKP2, NGDN, BTN3A2, SMIM29, PYURF, RNF25, C15orf61, POR, PUM3, MYO9B, PPP2R5E, KIAA1143, PRKDC, SKP1,
RPS28, FEM1B, CCT6A, ZFP36L2, SDHAF4, ANO10, INPPL1, NR5A2, SPRED2, DYNLT3, AFG2B, ALKBH5, MCRS1, G3BP2, SNRPD3, MRM2, GOLT1B, IQCC, UBE2B, PPP1R21, B4GAT1, EGR1, ZC3HC1, AEN, SLC68A1,
NT5C3B, NUP153, PTCH1, ABLIM2, EMC1, ZNF391, THUMPD1, SRSF4, PNP, ZNF184, RECQL, DESI1, TCF25, RNF7, NTMT1, ASNS, DCAKD, HS1BP3, ZNF839, LYPLA1, FOXA2, H2BC9, SAP30L, BTF3, TEAD4,
UBN2, SDHAF3, EMC6, SP2, C1orf122, CRACD, TRIM52, ASPM, ZNF627, TMEM128, MT1G, NDUFAF5, MAF1, FAM174A, PSMC5, RPF1, MT1E, EXTL2, STARD5, SWT1, ZNF217, THOP1, C19orf25, ZEB2, RLIG1,
AAAS, USP54, TRIM56, JMY, TMT1A, MRPS18B, DCUN1D4, FKBPL, LRTOMT, NUF2, GPR160, SNX30, PSMD13, RDM1, RPS15A, CALM2, PHGDH, YIPF3, EFNA3, GOLGA5, AIFM1, ALKBH2, VPS9D1, SMUG1, IQANK1,
ITPA, ZNF837, INTU, SMC4, TENT2, PDHX, PPP1R3D, TNFSF9, SSX2IP, ASB8, SMARCC2, TPRA1, ITPR3, VCP, ARTN, SCAMP2, EID1, SEPTIN7, MTX2, SENP8, CCNG2, ERLEC1, TOGARAM1, EXO5, BMS1,
NCAPD2, TMEM256-PLSCR3, PRORP, ETV6, COX10, BTBD10, TAX1BP3, HDLBP, SAMM50, HECTD3, PRSS16, UBE3C, RABGAP1L, SMAGP, STX10, PEX13, INO80B, TMEM120B, TWNK, KDM5D, ACAA1, SRSF11, RPS18, GATAD2B, YTHDC2,
UBE2Q1, ZNF19, RPL39, ULBP2, GRN, CUTA, SEC24A, ZNF280D, ANKRD26, ZNF580, LMF2, SUN2, KATNB1, WDR55, AAMP, SNX1, SNAPC1, ZNF789, LSM5, EPRS1, DCLRE1B, SPTLC3, NR1H3, ABI1, MRPS16,
KPNB1, MAP4K3, SPATA1, ARID3B, PTPRO, CRAT, PIKFYVE, RPL21, NAGPA, ZXDC, RBM33, LAMB1, POC1B, PRRC2A, AATF, NEURL4, KPNA2, NDUFB5, L3HYPDH, NPC2, GHDC, ZNF791, VBP1, RMND1, PLA2G6,
ENDOG, MLH3, DNAJB1, MRPL22, POLR1G, DUSP1, KIF23, CEP95, DUS3L, RHBDD2, PNISR, ANKFY1, BBC3, SLPI, WASF2, PAN3, TCF7L2, TRMT1L, MAP2K5, PPP5C, SSBP1, UTP11, CDC25C, STK4, DNAJC5,
TSPAN1, ZNF189, MTF2, CFAP119, NEK1, NMNAT1, INTS9, DDX42, CENPK, GORASP1, BAX, RBM34, CLEC16A, SLC25A51, IP6K1, UGGT2, PDCD2L, NFYA, RCC2, IER3, ZNF248, METTL17, ZNF786, ANAPC7, NELFB,
KATNA1, ANXA1, FASTK, RBBP8, CASC3, FIGNL1, NUTM1, EPDR1, TBCE, WSB1, MTFR2, LZTFL1, EED, TTC8, HNRNPC, CCNT2, DTD2, MACC1, ARL4A, C9orf72, PABIR3, FICD, R3HDM2, GLS, HNRNPUL2,
EID2, NAT1, IFRD1, FNTB, CREM, TSPYL1, SLC35A2, ATF2, NCAPH2, FAM229B, ATAD5, PTPRA, CDC50A, NR2C1, ERI2, RACK1, PIERCE2, RPS29, ANLN, WRNIP1, HNMT, KCTD20, LEO1, CDK12, PSMA4,
TWF1, ESR2, BRF2, DGKD, LAMTOR1, NFKBIZ, CSNK2A1, CEBPZOS, HACD2, BAP18, STMN3, CPLANE2, PIGBOS1, BTD, WDR35, SF3B2, FNDC3A, DNAJC30, ENO1, TUBA4A, ENTR1, FBXO4, MRPL34, DRC4, GAPDH,
PTDSS2, TM4SF4, ZNF410, EME1, JUNB, UGP2, DERL2, TENT5A, TAB1, LCMT1, NAA80, KIF11, PWP1, ZNF2, IREB2, RWDD1, PCM1, DDX5, EIF3M, KBTBD6, ZNF776, DLGAP4, PRPF6, HYI, TFG,
NSUN6, C11orf71, GCHFR, CYTH1, ZBTB5, TAOK1, CEPT1, LRRC46, CISD2, POLR1B, PSMC3IP, PARP3, RAD51C, MRPL30, CKLF-CMTM1, RBM39, MSH2, HNRNPD, SASH1, CPSF6, TAF1D, SNRPG, HNRNPH3, FUNDC2, NEMF,
MLKL, RPN2, RNF38, CBLL1, ZC3HAV1, PCBD2, ZNF622, AUP1, SLC11A2, RHOB, GABPB1, PSMB9, CCNYL1, SIRT3, CWC25, MBOAT1, EDEM1, COX7C, HSPA9, PIGK, IKZF4, TMEM134, MRPL4, ZNF581, RPS9,
SHF, MRPS6, PANK3, FBXO38, TBC1D15, DKC1, TMEM256, ARL2BP, FBXL12, H2BC12, TPM1, CTSA, EGLN3, ZFPL1, NKIRAS1, VDR, CNTD1, ZSCAN32, AP1AR, SHC1, NOP56, FANCA, GET1, PLRG1, VAMP8,
XPC, ACYP1, PPP2R2D, ITPRID2, NHEJ1, SSR2, ZBTB14, IER5L, CLPB, BPNT1, ATG4C, SMPDL3B, CKS1B, OSCAR, SMTN, EPM2AIP1, SLCO5A1, SPICE1, MED29, STK32C, SNRPB, MYO5B, GPR21, ATG14, LYRM2,
KDM4C, MEX3A, GEMIN2, MRPL47, MPZL1, RSBN1L, PPP1CB, CENPI, KREMEN2, FAM53C, CFAP418, SAAL1, SELENOI, STT3A, ATXN7L1, ERAL1, CKS2, ZDHHC4, ANKRD24, EXOSC2, DNMT1, SPCS2, BTG1, PEX10, H1-10,
MALT1, ANKRD37, HERC3, NANP, WARS2, KATNIP, PPP2R1B, ERCC6L, MARS2, RAF1, TMA16, RTCB, TMEM138, RBM12, CEMIP2, NFE2L2, SULT6B1, SOX7, PFAS, NDUFA6, MRNIP, STOML2, BARD1, DRG1, NAALADL2,
NEDD4L, B2M, ZNF436, CD274, EIF4G1, ZNF14, UPF2, MSL1, PPHLN1, BAZ2A, NUCLEOLIN, CCDC14, PSPH, PPP1R12A, USP16, CCDC9, ERAP1, AP2B1, SKA1, ZNF557, PTPA, ATP5PO, ANKLE2, RAB11A, WDR90,
NBPF3, LSM10, GTF2H4, PIM2, DYNLT1, MCM8, HGH1, MOB1A, MRPL35, SSU72, RALY, ZNFX1, ATG5, TSNAXIP1, UIMC1, TIMM44, HEMK2, AP4E1, DDIT3, TEX14, ABCC5, ULBP3, NOSIP, PDK1, STPG4,
SRBD1, TOR4A, EFCAB14, PBRM1, EMC10, H1-3, DYNC2LI1, SMG1, ZNF680, MRPL15, FAAP100, PPM1N, FAN1, KANSL2, IKBIP, SCNM1, YBX1, PPP4R3B, NUP205, TYMS, UBC, SOD2, SPRY1, ZNF695, SZRD1,
MAP3K3, AGGF1, BNIP1, COQ2, MROH7, ATP11C, ZFAND2B, RTEL1, ASAH2B, PSMB8, DPF2, FZD5, UBE2D2, CTNNB1, AARS1, VPS4A, GTSE1, RBAK-RBAKDN, RGS5, COPG1, PIGN, CCPG1, RPS6, LGALS3BP, VPS25,
VCPKMT, MBIP, POU2F1, CA11, MIGA2, ZNF41, CIRBP, MAIP1, VILL, ZNF684, MRPL39, RAB11FIP3, ARHGEF39, RPS27L, IMPA1, TMED2, GDF5, DUSP12, SETD6, TLCD1, MYL12B, FBXO9, TEX9, CPS1, DCP1A,
PIAS1, RPP38, MZF1, ZNF451, BUD31, PHB2, PIGL, SDR16C5, PRPF40B, MRPL3, PXT1, TBL3, NDUFV2, LURAP1L, APIP, POU6F1, NRBF2, NME2, TOR3A, DSE, ZNF778, ZNF563, PPA1, SIRT6, THADA,
EFNA1, TOMM22, MNAT1, TMEM102, NECAP1, SLC15A4, MAP3K14, PPIA, USP28, UGT8, TRIM45, EHD1, PSMB3, DDX25, FBXO22, SHC4, DNAJC2, NDOR1, TUBB4B, ODAD1, PFKFB4, TNFRSF10D, CHST12, MICU2, PTPN18,
PSMG4, METTL13, CD72, H2BC5, DBF4B, THTPA, POLR1F, EZH1, HIBADH, SEC16A, TTC5, HYCC1, GEMIN5, TICAM2, MRPL11, MGAT2, PPA2, ZNF740, OAZ1, HOXA11, BRWD3, MTMR12, SIPA1L3, ZMIZ2, CTH,
RPL24, CDK1, CNOT3, ERG28, POLG2, ATF7IP, DOCK7, RUVBL2, SMIM30, ZBTB48, C17orf67, RSL1D1, CHD2, SMCO4, SLCO4A1, NAA50, GTF2A1, MEIS1, TM2D2, ZBED11, TFE3, ELK1, RRP1, N4BP1, ATP6AP1L,
ZFYVE19, H2BC3, IFT46, PCIF1, PXYLP1, EFNA4, RABGEF1, B3GAT3, CHCHD5, EXOC8, C11orf65, WDR45, EXOSC3, SAMD4B, C11orf24, HIGD2B, RABGGTB, STIM2, PNRC1, MOCS3, TAMM41, ZNF692, DCPH1, ECD, MOSPD2,
SERINC3, POM121, PLEKHG7, TUBG1, ABCF1, KNL1, SRP54, MBD6, TNKS2, PPIL3, SLTM, NARS1, MVK, UBA3, ARFGEF2, PPAN, MTCH2, DPH5, WARS1, SCYL2, IL17RA, POLG, CDIPT, SNF8, TMC4,
LIMS1, RPL36, VAC14, BCL7B, ATPAF2, LRRC41, EEF1B2, HAT1, CUL2, SLC25A16, ZNF487, PAOX, C4orf33, HPS5, PPP1R3E, LANCL1, HNRNPA3, AMZ2, MORF4L2, DHRS7B, ITGB5, CEBPZ, EIF4G2, COX16, FXR2,
OOEP, RAB2B, MRPL2, DNAJC24, DGCR8, PPP1R8, EIF2AK1, PRKAG1, IDH3G, ARIH1, RNGTT, PUS3, SLBP, YIPF6, PNKD, SF3B1, IMMT, ARHGAP32, C11orf98, DMGDH, ZNF638, POP5, TRMT10C, MALSU1, PHAF1,
MIA3, HSP90AA1, PPP1R13L, LYPD5, UACA, RSRP1, IFITM3, NMT1, CASD1, HS2ST1, UQCRFS1, MRTFA, TNRC6B, TAF12, ANKRD13D, PPP2CA, LRRC40, EVI5, SPAG7, ZNF280C, RAB3GAP1, SLAIN2, SAR1B, ZNF598, MPV17,
MAP3K9, EHBP1, HSF2, TMEM14C, ATP5MF-PTCD1, TAF13, RANBP2, PANK1, BUB3, SMU1, SNAI1, ASF1A, METTL2B, SUMO2, C1orf50, TRIM59, GTF3C3, PDE12, SIX4, SFN, JSRP1, BFAR, TOMM6, RANBP6, MKRN2,
DNAI4, PHF1, HAUS5, PPP2R3C, HACE1, TYSND1, SHMT1, RSRC2, NPM1, TNFRSF10B, EXOSC10, LRRC61, MED28, NOPCHAP1, ZMYM6, PMPCB, PCYOX1, TCP1, SMAD6, TSPAN8, STX19, HAPSTR1, VPS26B, KLHL24, TATDN2,
ZNF587B, PPP2R5A, NFXL1, POLR2A, TSSK6, TXNRD3, ATP8A1, FAM135A, COQ4, CCDC87, TSC22D1, SLC16A5, CCDC12, BTBD7, RAB8A, NDUFA2, MAPKAPK5, MIB2, ZNF114, VPS8, SMAD5, ERLIN1, MAP3K10, POLR1C, FZD9,
BAHCC1, HOMER1, ZNF18, RPS21, RTN2, FTSJ3, TIA1, ACAT2, AFMID, ING1, ACTMAP, FHIP1B, NUP133, RCC1, RBM47, FRMD5, TTC23, SLC35E1, BSCL2, RPS6KA5, ACOX3, ANKRD34A, DHX16, WDR4, GRHL2,
RPLP1, ERBB2, RNF40, HSPA14, IRAK4, MED22, HACD3, PPP1R15A, BRD10, KCNG3, LAMP1, NCAPG, NSDHL, STEAP2, CHUK, STC2, GSTK1, IPPK, METTL2A, RPIA, INAVA, CNOT6L, FAM162A, HACL1, FARSA,
NDUFA8, ACTR3, CCNB1IP1, AVPI1, ALAS1, RPS16, UBR7, CLPX, PRDX1, FBXO42, DDX41, C19orf12, AAK1, DCAF17, NUBPL, BLOC1S6, STK25, VMP1, POMP, MPPE1, MFN1, IRF6, NAV2, NAP1L4, LIMA1,
SYNJ2BP-COX16, PPIP5K2, SPIDR, TRAPPC14, TM7SF2, TMF1, PSMD2, LRPAP1, LMNA, FOXO4, COX14, MKS1, SELENOF, HSPBP1, SLC38A1, NDUFAF2, DALRD3, HSD17B10, MRPL37, KHDC1, MAPKAP1, TMEM203, UBP1, LRSAM1, TFB2M,
FOXD1, NDC1, MESD, TRAPPC13, FRS2, ILF2, KDM1A, TAF15, MTMR9, TMEM14A, BUB1, INO80D, PATL1, SUGP1, CD70, TMEM170A, C7orf25, STK40, SPRYD3, LARP7, C1GALT1, RPL13A, RNFT2, TTC9C, ADPGK,
GFOD2, ZMYND8, DPM3, SBDS, ZNF688, PKIB, TMEM41B, KARS1, TP53, CIAO2A, C2CD2L, CLASP1, PTP4A2, CHORDC1, CCT3, TNS4, CSTPP1, USP53, REXO5, ITGAE, ATP5F1B, RAD52, PGAP2, SLC38A9, IER3IP1,
RRM2B, FZR1, PSMB7, TRAPPC2L, CALU, RAB5IF, STRIP2, PPP2R2A, TMEM106C, COX6B1, NDUFS4, DCAF10, PAN2, COX8A, LZIC, PDHA1, RXRB, PHF12, MBTPS2, GPR35, PAM16, NDUFB3, PIK3C2B, TK2, RNF8,
BANP, WDR74, LUC7L3, GET3, ZNF514, SLC25A1, ACTR10, NCOR1, PCYT1A, ZNF764, NIF3L1, C6orf47, LEKR1, MRPL1, APBB2, ZNF585B, DPH6, RPL31, CHRNA5, PLK2, FAM220A, CCDC125, LAS1L, TAF1B, GALNS,
UBAC2, PAF1, MAN1B1, CEP85, USP45, FNBP4, ADM, MYCBP, SPTLC1, EEF2, NDUFAF7, ATRX, FAM13A, CLK3, COIL, GLMN, SLC30A6, ZNF165, APAF1, GON7, SLC39A7, DNAI7, ZNF672, PEX16, CAGE1,
PDCD10, EZR, CDKN2D, C5orf52, NELFA, ANO6, ANXA11, MFF, ZNF273, SPATS2, MTLN, GADD45B, NASP, FOS, MANBAL, AGPAT1, IFI30, EIF4A3, TTC17, ADARB1, XRCC1, ZNF526, ITGB1BP1, NUP188, TRAPPC6B,
SPG21, HNF4G, DDX6, PHIP, STEEP1, ATP6V1F, PTPN12, NTAQ1, RPP14, METTL9, UBE2W, ZKSCAN1, RTCA, RPS23, ARHGEF26, TMEM38A, S100A14, IFTAP, B3GALNT2, NUP85, FLVCR1, PTK2B, MPC1, ATPSCKMT, RPL12,
ACY1, CD164, TMEM17, HMGCL, WRAP53, CNNM4, PRMT5, COMMD10, SUPT4H1, CARHSP1, PRRG2, ZNF394, OGFOD1, FUBP3, SYCE3, PSMA2, CAMK2D, CELSR3, NSMCE1, RPL23A, RHBDD1, UBE3B, FBXW7, CDADC1, FBXW8,
RTRAF, FGFR4, AGPAT5, HECTD1, COL17A1, TSPAN12, PPP3R1, RPS12, FBXW11, ZNF665, H2BC4, SUZ12, FBF1, IBA57, PLPP3, TECPR2, TUBD1, CFAP298, MADD, H3C1, RPL37A, SH2D3A, DNAJA3, TYW5, PLS1,
GGPS1, GPR155, GABARAPL1, BET1, OR5M1, ZNF215, NCOA4, ZNF28, SLC12A6, FASTKD4, EML6, USO1, ASDURF, HSP90AB1, VPS33A, SUMO1, CDPF1, SRI, CANX, RBM41, RPL19, PRADC1, ZSCAN9, CRAMP1, DAZAP2,
CCDC61, UBQLN1, PATL2, ZZZ3, TARS2, UBA2, DAXX, ANKRD13C, RAB30, MEGF6, TSHZ1, COPZ1, WLS, WBP2, RELCH, DDIAS, ACP2, EXOSC5, TAF3, APOBEC3D, XPOT, COMMD4, ATG9A, CCDC28A-AS1, NFIC,
PPIB, SMIM20, CAPRIN1, STK36, FOXM1, TMA7, RRBP1, EXOC5, TMEM168, WIPF2, KRT18, SNRPC, CAMKMT, KIF15, SERINC5, PARK7, ZNF12, RAD51, TMEM116, MGST3, TSPAN17, PUS1, SNAPC5, CDC6, MDN1,
UQCC1, TMEM253, TUBGCP4, ACTB, SEPSECS, PARP16, LMTK2, TAPBPL, TUBA1C, PPM1L, ZFP36, TMEM69, PPP1R18, QTGAL, PI4KB, MED12, APLP2, SPDL1, NRAS, RPL29, NXF1, FAM47E, UBE2A, UBB, AZIN1,
GGCX, KPNA5, CEP152, MFAP1, ATM, MDM2, CLNS1A, TRMT44, SOX9, NR1I2, NDUFV3, ZBTB37, OTX1, TMCC1, SEC24C, PARN, CCSER1, MYO9A, TPP2, MBTD1, MVB12A, ISY1, TUBE1, FAM193B, ZNF525,
AP1G1, FHIP1A, CCNB2, FERRY3, SLC35A3, KCNK5, PAPOLG, FANCB, SOS1, CITED2, ULK4, ZNF701, CEP192, KAT8, ZNF799, SERF2, LETMD1, DENND3, ARHGDIA, HRK, CIC, ALMS1, TRMT61B, TMPRSS4, EML5,
LRIG2, LIN54, FBXO24, TMEM208, RNF149, EHHADH, EXPH5, NKRF, CSNK1G3, NDE1, CLDN23, HEATR1, KLHL27, TSPYL4, CINP, PEX11G, RBM7, NDUFA3, NAPG, DHX58, BZW1, MED13, RPL10A, KAT7, PRDX2,
HSPA13, MARCHF7, ZNF490, ACADM, NUP214, EIF5, DAGLB, WDR25, TRIM23, SDE2, TXNDC16, PCLAF, KDM2B, CYB5D2, KLRG1, PABPC4, RPS15, DGUOK, SP1, MAD2L1BP, ZNF821, UBE3A, WDR75, TYW1B, RPS19BP1,
GVQW3, DYNLT2, PPP1R12C, GLUL, PLK4, TMUB2, MFSD11, TRIM35, SAMTOR, RNF185, CLN5, FGGY, GPR176, TXN2, NLGN1, SUCO, ARF4, MRPL32, KYAT3, CCDC28A, MAP3K7, SGTA, CYSRT1, PLEKHJ1, ZBTB11,
FAM131A, UBR2, DESI2, RBM3, WDR53, SOCS7, ERP29, TMPO, PRMT9, TNKS, IDH1, B9D1, SLCO2B1, SAV1, RNF145, CREBL2, LSG1, INTS12, CDC26, PCNT, ZDHHC7, LMNB1, PPM1K, ALG10, RASAL2,
ATP5MC3, PCNA, PCSK9, RIOK3, SLC5A2, CSE1L, ZNF768, PFN2, ZNF611, LSM8, HGS, MRPL33, ZWILCH, GHITM, RPL27A, C19orf53, FAM3A, CHM, FXN, GCA, MRPL16, UBR4, BICRAL, LIG4, HES1,
AMD1, BRK1, SMARCA4, ZNF83, TBC1D22A, CDK11B, JUN, TAGLN2, OXA1L, ZNF337, FBL, SIL1, CDK7, CPNE1, C22orf46P, THOC5, RNF216, FBXL19, TMEM234, GLMP, DUSP11, APRT, IL5, ADGRF3, ATF1,
DPAGT1, PGAP4, TSLIG1, PRC1, ANKRD13A, GID8, STN1, DLG2, SLC48A1, CISD3, MRPS9, BLOC1S5, MT1X, DAZAP1, BTG2, C6orf52, SEC16B, NDUFS1, NIPSNAP1, SFR1, LRRC8D, CHAMP1, TYW1, ZSCAN29, MAP2K7,
RAD54L, INTS6, SLC9A1, XPO1, CD68, SPG11, PCBP4, H2AZ2, TOMM34, ZNF721, TOPORS, GK, HMGCS1, TMEM33, H2AX, BORCS7-ASMT, FOXJ3, SH3BGRL2, GPSM3, FDFT1, PRPF39, ABRAXAS1, IFT80, CLIC1, ALDH1A2,
HYCC2, PMAIP1, RFFL, RAD51AP2, CLNK, TERF2IP, RMDN3, BLTP1, BCKDHA, MTHFS, F12, LIG3, MLEC, POLQ, ZNF431, CDV3, STRN3, BCAP29, SRP68, IMMP1L, IDE, RBM14, ATP5MF, TMEM187, PPARA,
NCAPD3, MTO1, MPDU1, UBE2V1, ELAC1, RBMX2, TMEM209, TOP3B, LMBR1, THNSL1, ACTL6A, ZNF670, TXLNG, TAF10, RPAP3, PAAF1, ALG10B, MSH3, TTC33, DDX27, CALCOCO1, PFKM, ENC1, PPARG, GTF2H3,
GARIN5A, MRPS35, OSER1, FBXL17, SNUPN, HAUS2, HNRNPUL2-BSCL2, TUBB2B, MSTO1, ZFYVE26, SSR1, MRPL28, GPATCH4, DPM1, NPAT, PTRH2, FAF2, TMEM147, HMGXB3, ANKRD40CL, RPF2, SLC24A1, EIF3H, CYB561, MT1A,
CCND3, PSMA1, PISD, RAB27A, MYPOP, MRPS21, NIP7, NELFCD, DNM1, RPLP0, DOHH, AHCY, TLE3, DDOST, TMEM268, SLC25A17, PSMC6, WASHC4, RFC5, EIF2D, CDC42SE1, STK38L, RRP9, RPS13, POLR3B,
NMD3, NEURL2, CALM3, NR6A1, COG8, PPP2R5D, BATF, DYNLRB2, GRAMD2B, SSR4, SLC66A3, MLST8, EIF5A, DHX35, USP36, GPR137C, MTHFD2, SF3B4, ASF1B, S100A6, SEC14L1, TFAP2A, INTS14, LARS1, TRIM21,
AIRIM, PYROXD2, SMIM14, NDUFA13, SLC25A46, NABP2, TRA2B, SNU13, CBX5, MEN1, TZMP1, SGK2, TSNAX-DISC1, TMEM107, SSRP1, POLR2M, LRRC1, NUP98, TFB1M, CCDC51, BOD1L1, MDC1, EIF4A1, MT2A, AIMP2,
PGAM5, ZNF584, NDUFAF6, DIABLO, RACGAP1, CLK1, GNS, DDX19B, DNTTIP2, ANKZF1, IL33, PRPF19, TCAIM, LIX1L, UROD, ADGRE5, ZNF888, PPID, DNAJC27, ATP5MC1, MANF, NDUFB2, SAMHD1, SFXN4, PUS7L,
VCL, SYS1, ZNF668, HSPA8, C1GALT1C1, WDSUB1, POLR2H, PDCD6IP, PLEKHA6, COA4, EYA3, GPN2, S100A11, MOGS, TPX2, SLC16A1, GEMIN6, ABCF3, GTF3C6, NAGK, RNASEK-C17orf49, DNAAF4, ALDH7A1, CCNK, SUMF2,
NOC3L, SLC7A11, ANKRD13C-DT, STRIP1, OARD1, KANK1, RAD54B, CNOT8, PRMT1, SPATA6, RNMT, RPSA, IGFL4, SEMA4C, TPI1, XPA, GNL3, LIAS, ERCC8, UNC13B, DLST, PDCL3, BRD2, MAU2, LNPK,
PMF1, FIRRM, MNX1, GANAB, RPL10, GMCL1, TMBIM4, ZFHX2, STK11IP, CCNJL, CHRAC1, WWP1, HSPA1A, SEC63, HINFP, KMT5A, PGLS, PSMD3, MRPS10, TUBGCP5, UBXN2B, TMEM131, TSGA10, NEDD4, COX6C,
CHPF2, SLC25A25, LYSMD4, CTPS2, BBX, RETSAT, KIFBP, RND1, SEM1, GUK1, PPIE, TMEM59, MED18, AKAP9, POT1, CWF19L1, HEXIM1, SWI5, FAM228B, RPS24, RPS4Y1, SHISA5, DYNLRB1, GTF2H5, SUPT6H,
FDXR, KIF3A, ZSWIM1, ZNF286A, DGKA, WASF1, CCDC192, ASCC1, GNG5, HDHD2, ZBTB45, MAPK6, COP1, KDM5C, SCP2, POLR2I, ERMARD, JOSD2, HSD17B11, CDKL1, GSTO2, DDX18, CNST, PCNP, GTF3C2,
TRIM32, ESRRA, AP2S1, C2orf68, SP4, ETV5, CDKN1B, FADD, TIAL1, SYS1-DBNDD2, SPEN, ZNF160, FBXW9, FCF1, HNRNPM, FANCC, TMEM259, NDUFAF8, C1D, HAVCR2, UBXN1, CGB7, SERP1, ZZEF1, SEMA4B,
CDCA8, RTEL1-TNFRSF6B, NME1, MEX3C, CYB561A3, TMSB4X, DHTKD1, APC, ANKIB1, ZFAND6, DNAJB12, YWHAZ, MRPL10, RPP40, DSG3, DNAJC28, POLR1H, MINDY2, FIS1, STAT1, FOXN2, DCTPP1, TSG101, TBCCD1, LUC7L2,
LRRC23, TBP, XRRA1, GINS4, POLDIP3, VPS41, NCBP1, PPP1CA, DRC9, SUN1, HOXB3, CLCN3, C12orf60, SFT2D1, ZNF438, ZSCAN31, C2orf92, MCM4, C12orf57, JKAMP, BAZ1A, EBNA1BP2, LAMTOR5, ZFAND2A, SLC3A2,
HNRNPA2B1, OSCP1, CFAP69, MRPS25, TOP2A, SLC4A7, EEF1E1-BLOC1S5, NSMCE3, CKLF, C1orf74, TMC1, NICN1, IPO7, TMEM94, STAM, ZNF169, ODAD3, GPHRA, IP6K2, HMOX2, PAIP2B, FBXO8, SNX12, URI1, SYNJ2BP,
PRPF38B, MMP11, DGCR6L, RPL35A, PHF14, NFATC2IP, UAP1, LRP2BP, TMED7, NUMA1, GRPEL1, NCBP2, ZNF133, TTC21A, DYNC2H1, MEPCE, POLR2B, CYP2R1, TRAF7, RPL30, SFI1, SRCAP, ANKMY2, RPL27, SENP1,
HSDL2, ATF7, SAFB2, TLE4, ZC2HC1C, METTL18, ZBTB4, RTKN2, RPL3, MAT2B, NDUFA11, BUD23, CCT7, ACTR6, CDH3, ZNF318, CHCHD10, EPB41L4B, EPM2A, ENDOV, TRMT6, HUWE1, RBM8A, TAF2, TIPIN,
FBXO28, MRPS33, RNF187, PTS, DHPS, TACC2, RGMB, ZNF718, SPTBN1, TASOR2, ANAPC1, UPF3B, SHLD3, OXCT1, ATP7B, CCS, EMSY, STX12, HSPB1, CSNK1A1, ARHGAP21, PMP22, ATRN, MRPL43, TTC14,
GCSH, LARS2, ASXL2, SGF29, ANAPC15, CBX1, PYROXD1, ADK, SLC39A13, BRAP, RAB23, PPP1R9B, C6orf141, FERMT2, PRP4K, SMIM26, GTF2H1, ELMOD3, ZNF414, DOLK, TMEM79, CWC22, LLPH, CYSTM1, BBS9,
NLGN2, ISOC2, ACLY, MIS18BP1, PAIP2, ZNF646, NQO1, PREPL, CCDC93, XRN1, ETV4, GLI1, CDH1, TNRC18, TMEM43, WDR33, IL23A, SLC33A1, EFHC1, PCF11, TMPPE, FAU, TCEANC2, COX6A1, SAFB,
PHPT1, RNF139, ZFAND3, SEC14L2, SLC2A11, NPRL3, GOLGA1, TBL1XR1, FAM133B, PGBD2, RNASEH2C, PRPF4, PINX1, GALT, AFF1, LRP3, ESS2, F2RL1, FCSK, PRPF40A, NDRG1, FAM161A, NDUFA12, ENY2, DUSP4,
RBMXL1, APBA3, RIMOC1, VDAC3, ZNHIT6, NEMP2, SHH, TPK1, NMRAL1, MICB, ZC3H12C, CDKN2C, MRPS31, ANKRD17, NUDT1, ELP4, TMEM179B, MPLKIP, SNX3, PDS5B, ENKUR, SRSF3, H2AC11, RRP36, JPT1,
PDIA4, GMEB1, DHX15, SLC25A3, PGD, ANXA4, CSTF3, TRIM28, ARMC5, HSH2D, AP3B1, TRIM41, PITPNB, LSM14B, PTPN1, RNASEK, CTTNBP2NL, DHDDS, SBF2, CCNL1, HNRNPL, AMDHD1, PROCR, FAF1, YAE1,
KLHL23, UNC45A, WWTR1, DNAJB5, CACUL1, IFT140, RPS5, TBCC, FBXO7, KRT19, RGS3, CDC34, DUSP6, CDC40, ZNF107, PIGU, DNAJC14, WDR1, OXR1, CCDC88A, RIOK1, TMEM63A, RPL36AL, COX7B, PSMA5,
NUSAP1, TMEM161B, TMCO4, FLCN, EPB41L1, ELK4, ZC3H12D, PLBD1, ABHD16A, IFRD2, SUPT5H, RAE1, REPIN1, CAPZA1, ZBED5, THAP12, KRABD5, MRTO4, ARID4B, RPL39L, SNRNP70, MAZ, DDX21, C1orf52, TOR1AIP2,
MXD3, EEF1AKMT2, MRS2, SERTAD1, RTL10, TMEM52, KDM5A, PACSIN2, NIFK, MED11, KLHL8, CCNA2, ASCC3, CCDC32, PMPCA, H1-4, C1orf226, CFAP410, PCBP2, CCM2, GMPPA, AP4B1, CIB1, LIAT1, ATP10B,
RPLP2, SLC50A1, HAX1, DELE1, ZNF689, MYL6, DHX38, MRFAP1, UTP18, MTF1, FKBP7, HMBOX1, MLLT10, FRK, BPGM, HINT1, LIPT1, TTI2, SMG9, TXNRD1, SLC41A1, SLC5A3, TSLIG3B, DPYSL2, CEP97,
MRM3, PANX1, CYP51A1, BMP4, DIXDC1, ZNF398, ASPH, RNASEH2A, DDX47, CALM1, BAIAP2L2, ZNF317, PNPLA4, CCNI, SLC71A3P, MBD5, ATP5MG, ZNF554, STIP1, IDH3A, TECR, FBXL18, MAN2A2, FAM81A, SC5D,
CREBZF, NAGA, ABHD14B, TLCD2, XRCC2, NRP1, TXNDC9, PAXIP1, KANSL1, MARS1, PELP1, SMIM15, SLC38A11, MRPL17, TXNL4A, ZBTB35, OGDH, SEPTIN2, SORD, H2BC11, MAD2L1, ZMYM4, RABGAP1, RRN3, CHURC1,
ZNF267, NDUFA9, TEX2, AKIRIN2, PSMA6, C14orf119, SUGCT, PRR13, WBP11, NFIB, CPT2, PHRF1, MED1, REXO1, CDC73, PGM2, RAB14, KASH5, FAM177A1, RPL11, ITK, POC1B-GALNT4, KDF1, C21orf58, RCOR3,
VPS52, CSTF2T, CTR9, PSMC4, BTBD16, USP22, TLNRD1, SMARCD1, PTPN21, LONP1, TRABD2A, PFDN1, ULK3, XKR9, GLB1, ZNF670-ZNF695, RBM22, SELENOT, TMEM214, TMEM62, ANGPTL6, KLHDC2, NUDT4B, RPS7, PIGT,
HIRIP3, DPY19L4, TUBG2, CHCHD1, SLC30A5, CSKMT, DRAM2, PSMF1, CDK5RAP1, SOD1, SLC39A4, TRBV30, SAP30, EFCAB6, CLK4, KCTD13, DTD1, GTF3C1, RPL4, C5orf24, RETREG3, GNA11, HOXA3, EHD4, FXYD3,
SMG5, CDHR3, GALNT11, ELOF1, CACNA2D4, CEP250, SPRTN, ATXN1L, RPA2, C4orf36, CCDC7, NUDT21, EIF2AK3, DDX39B, CLSPN, GPR107, CLK2, TRIM33, ZBTB3, DCLRE1C, SDF2, SEMA4F, VSNL1, PPP1R11, SMIM7,
CFAP298-TCP10L, FZD4, PNPT1, MEAF6, ACAD10, SAMD5, CCDC77, LUZP1, C1QTNF6, ZNF430, EXOC7, LYSMD2, USP3, SLC25A23, RNF113A, ATP5IF1, MYOM2, PTGES3, RPAP2, SART1, RCCD1, ARPC5L, H1-2, ANGEL2, BMERB1,
CGAS, TGFBR3L, IGF2BP3, SPG7, PDSS2, EBAG9, SAT1, ZMYM3, STARD3NL, GCNT3, L3MBTL2, IDH3B, FER, TEPSIN, CDC37, SRF, HERC4, FAM222B, MLH1, ZNF468, IST1, POC5, PPWD1, HACD1, ZNF714,
FKBP2, SBNO1, AARS2, APTX, EPS15L1, CETN3, CALR, XRCC6, GPBP1L1, RNF26, ZNF440, IGHMBP2, INAFM1, RPL41, ANAPC5, ASRGL1, ZPR1, ORC3, ZNF775, RTKN, RMC1, TMEM18, COA1, RPS3, PLEKHF2,
TRAPPC4, MIMS1, ARHGEF38, TSN, CENPP, PRCP, METAP1, TCF12, KIAA1191, GIT2, KIF18B, NUDT7, MLLT3, PSMB2, TMEM232, DPM2, ABHD13, WWP2, SERPINI1, INO80B-WBP1, ARL6IP1, TMED5, ZNF669, ZKSCAN5, RPL5,
EIF3E, GOSR1, AIP, LPP, KLHL22, TSACC, YLPM1, ATF4, CHURC1-FNTB, LCMT2, CCDC18, TBC1D5, TMEM126B, MOCS2, SYNCRIP, SPHK1, XBP1, MAPK7, RPS6KB1, CEMP1, AFTPH, QKI, REV3L, MARF1, RRAS,
OGT, SLC25A12, TRIM4, FASTKD1, DNAL1, ESF1, TNFRSF10A, EIF3I, CDS2, H2AC12, KCTD14, PSMC2, NAIF1, FUS, MRPL42, MIS12, H2BC18, NRL, MSX2, LMO4, KRABD4, DTWD2, SMIM8, ATP6V1A, MOV10,
PSAP, HMGN2, GTF2B, DNASE2, AARSD1, ZBED8L, EIF4ENIF1, CKAP2, RHOF, SRP14, LRP10, TOMM7, RPL37, CASP8, GOLGB1, KIZ, CRB3, OSGEP, FAM149B1, EIF2S3, SLC23A1, NUFIP2, ATXN2L, NIPA2, UTP23,
TTLL5, AHCTF1, C2CD4A, ZNF311, DDX49, H3-3A, SLC33A2, PHC3, ABRACL, DVL2, NPTN, ZNF425, PDCD11, GULP1, DCAF12, MYSM1, PRIM1, CTDSP2, KLHL21, IK, H2AZ1, SLC7A6, ARHGAP27, PLPBP, FAM117A,
GXYLT1, TMEM106A, EIF4A2, RIOX1, PABPC1, CLDN12, SHKBP1, SECISBP2, LMNB2, FAM185A, GUCD1, COXFA4, MGAT1, SETD4, CBX3, SEC22C, DENND4A, PDCD7, HADHB, TPRN, MRPL49, CATSPERD, ADCY6, PHOSPHO2, PPIL2,
PSMD12, RRP12, HDAC4, SHARPIN, PNLIPRP1, SEMA3C, ITGA3, USP42, MORC2, TBC1D7, NCKAP5L, TARDBP, CETN2, RNF126, SRPRB, ZRSR2, FYRD1, CCDC134, ADRB1, CDNF, RPL34, TNPO1, TXNL4B, PICK1, KHDC4,
PPP1CC, CHAC1, PSMD7, TSLIG2, CRLS1, SUPT3H, ANAPC16, RPS4X, HEG1, BBS4, LSM12, CACYBP, WDR48, LENG8, NDUFA7, SSH3, TSR1, HNRNPA0, DNAL4, ERCC5, H1-5, CDC123, ZFAT, TP53INP1, ASAH1,
ATAD3A, ARMC2, TBCB, SIKE1, EIF4EBP2, MTARC2, ZGRF1, TK1, SEC11A, C5orf34, GABPB2, NOP53, CASP4, CORO7, SPRING, MAPDA, NDEL1, RPL17, FANCD2, CHAF1A, TRAIP, CSDE1, ARL5A, HADHA, SUGT1,
AREL1, EIF2B1, RARS1, DFFA, NOP58, PLCXD1, OAZ3, OSBPL3, KDM2A, ZC3H13, KRIT1, NAA15, EIF3K, LMAN2, KRTCAP2, SLC10A3, SKAP2, CDKN1A, OCIAD1, ZBTB9, HBS1L, CPSF3, ZCRB1, ALG14, EXD2,
FAM32A, MAP4K2, ZSCAN21, NUDT4, EXOC4, TMX1, ARHGEF37, HSD17B12, NTPCR, GGCT, WSB2, SOCS1, POLR2K, LAMB3, AKR1C3, RHEB, TXNDC11, ZNF552, THAP11, ARL16, RPL9, ISCA2, ITPKA, KLHL28, SCAMP5,
TSEN2, HSPA2, SNRPD2, CCDC38, FADS2, FAM219B, KANTR, DDX11, SLC25A6, WAC, TRAF3IP2, ALG13, BAG6, NDUFAF4, ST7L, LYRM7, CHD8, DUT, ZNF596, TAF5, METTL21A, SPRY4, TRUB2, SMARCAD1, APEX1,
CCDC127, RAB1A, RPS25, CHMP7, OS9, ZNF143, NADK2, CBFA2T2, PEX14, BCAS2, MRPS27, MTERF2, IFNAR1, RFWD3, GORASP2, RNF103, PTCD1, CTNNA1, LZTR1, AGR2, ESYT1, PCDH12, YJU2, RHOBTB3, PLK1,
ATAD2, RAB7A, PURA, OTUD6B, ETFBKMT, PPM1G, PIH1D1, CRACR2B, CARS2, UHMK1, DGAT2, VEGFA, DHX40, SRSF7, CALCOCO2, ZNF276, MORN5, GTPBP2, GINS1, M6PR, NEU1, RPL15, PRLR, HAUS8, TFRC,
AFAP1L2, PHF19, AKAP3, DUSP19, ECHDC1, PSPC1, ACIN1, TSNAX, HECTD4, ATF7-NPFF, RPTOR, NEDD9, TRIP11, ELF3, SEL1L, DBT, THG1L, PIPOX, HEATR5A, USP48, UBE2G1, MGAM2, GNB1L, BZW2, ARL15,
MIX23, ARPC1A, PGAP3, EIF3F, MCM9, ATP23, SUGP2, FNTA, CENPT, GTF3A, GIN1, ASTN2, PTK2, DBR1, BCL2L13, SPNS1, NEK4, PPP1R36, C1orf105, GATM, CEACAM5, RNFT1, HNRNPDL, MOSPD3, MAPK1IP1L,
NAMPT, TADA1, HMBS, LIPG, POLR3D, MTMR11, PSMB6, SLC38A2, TNRC6C, PIP4P1, ARMCX5, COPS6, HNRNPH1, PRIM2, IRF2BP1, SLC25A33, ADAM9, UGGT1, SEMA3G, TMED10, ANP32B, GAPVD1, RAB3GAP2, BLOC1S5-TXNDC5, KCTD7,
GPNMB, NPRL2, GPATCH2, RRP15, BRCA1, RND3, FOXP2, KNTC1, NFX1, IER2, RDH10, IL6ST, SETD9, ANKRD40, TAOK2, SREBF2, NDUFB6, DEDD2, TEX30, GRK6, HYAL3, GOLIM4, EMC9, TMEM183A, RPL7,
AKTIP, HTRA2, SIVA1, ESCO1, NOB1, ADIRF, MAP4, GSTCD, CDH26, NCLN, ABHD12, SERAC1, SPOPL, OIP5, ZNF213, NFATC3, ARMH3, PIK3R4, MAP3K2, NAGLU, RFX1, BORCS7, TRIB1, CSTF2, INO80,
CASP10, TFIP11, APPBP2, PLEK2, SGSM2, ALKBH7, MSANTD4, CASK, TP53RK, SMIM13, ID1, DNM1L, RPP30, EIF2AK4, UQCRQ, UTP25, RNF168, PAK1IP1, TOPBP1, ADAMTSL5, CFDP1, TGDS, RPL7L1, ATIC, BRD8,
ACAD9, TNFRSF21, KDM4A, PIGB, AP5Z1, SLC38A7, MPI, GNAI3, FKBP11, GDF9, CEP57, CNDP2, ADIPOR2, ABCB8, LTV1, MTHFSD, MYORG, GPATCH3, H2AC4, HINT3, CAPZA2, CRPPA, ST20, KRR1, GNPDA2,
SMIM31, G3BP1, RNF135, GRPEL2, CFAP20, EPC1, RASSF6, PSMD5, HTD2, SEC24D, XRCC5, ERCC1, PDCD6, ZC3H7A, NPM3, MRPL21, AAR2, GFI1, PTMA, TOX4, ZNF878, STARD4, TMED4, PCCB, CNBP,
U2AF2, NDUFC1, SH3RF2, SLX4, SRRM1, NDUFS2, TTC1, PPP1R10, ZNF800, ZNF599, NUDT5, UNK, VARS2, SFT2D3, PRMT2, ZNF74, MCCC2, FOXRED2, SLC60A2, B4GALT5, SETD3, KRT10-AS1, SRSF5, GAN, CDK13,
RUFY1, CLPTM1, MCL1, DNAJB11, GPBP1, CNOT11, HAVCR1, DSCC1, HIPK3, POP4, ZMYM1, ARL6IP6, TMEM161A, FAM204A, CCT8, SMIM12, GTPBP10, SP110, LRRC28, HAND1, CERS5, LDLR, CFAP57, ZFYVE16, NUAK2,
EIF2S2, HNRNPF, CAPN10, PRDM10, GNA12, RAB11B, SINHCAF, SLC16A13, PTPN4, DR1, SYAP1, LRCH4, C19orf44, SPATA7, ZNF219, PPARD, ASCC2, IMP3, CPSF4, POLR3GL, LYSMD1, CCT5, SERINC1, MUC13, KIAA1958,
ABT1, ELL3, MED7, SUPV3L1, IFT27, GOLGA3, SNRPA, CFAP53, FAIM, GPX4, ANKEF1, ZNF843, CFAP70, CYB5R5, DDX23, UPF1, CASP2, MYO5C, RNF34, COQ8B, FRYL, ASH1L, PLAG1, CAMTA2, EIF3G,
METTL8, DNAJA2, POLR1E, H4C1, PIGC, PPP6R1, ETFRF1, MRPL9, SLFN12, ZNF589, BRI3BP, HSPA1B, ANP32E, FOSL2, FADS1, APOBEC3C, DHDH, LRRCC1, ABHD10, ZDHHC12, SPATA17, MYD88, KANSL3, FAM76B, HELB,
AGPAT4, HSD17B6, SPATS2L, DOC2A, FBXO45, PARP10, SMAP1, ANKRD11, SACK1G, RRS1, CEP350, NR2F2, SWAP70, UBA52, TUBGCP3, FBLIM1, USP39, RPS20, EIF4E, CARNMT1, RPAP1, SEC61G, POLM, GID4, RPL6,
SETD5, P3H1, TTLL9, FBXL9P, ZNF765, RANBP10, NEIL2, SSB, LIN7C, TXNL1, TRAFD1, MAGT1, RNF41, KLF6, ALKBH6, POLA2, C9orf40, WDCP, AKAP13, ACER2, APOL2, ARGLU1, CNOT1, MYEOV, RPS6KC1,
PTBP1, NOP10, H2BC15, TRIM46, INKA2, ATP6V0A2, CAAP1, RANGAP1, DDX50, MCMBP, E2F3, ZCWPW1, MRFAP1L1, IFT70A, GZF1, SEC23IP, LRRC57, GLRX5, ARHGEF17, ZNF281, FBXL5, MXD1, SLC41A3, RALGAPB, FXR1,
TCEAL9, DHFR, ALG11, TMEM248, QPCTL, KLC4, RBM26, TRA2A, VIPR1, MBNL2, EMG1, NDUFAF3, PRPSAP2, NSD2, PHYH, VGF, KIF16B, NCBP2AS2, THYN1, KRT10, ZNF212, RAD50, KCTD10, TAP1, CHEK1,
VAV3, GRIPAP1, MAGOH, NAA35, NKTR, DLL4, LTBP1, UBL5, COPS3, SS18L2, ORC4, MORF4L1, IER5, CBFB, ZNF426, H2AC6, GADD45A, DNAJC25, PDAP1, DEPDC4, ATAD2B, WDR87, SLC39A10, ZNF320, NT5C3A,
APOOL, CDKL3, GADD45GIP1, TCF3, PYM1, MINDY3, SH3BGR, NFE2L1, HCFC1, RRM2, GOLGA2, NCOA7, ZNF783, LRPPRC, INO80E, GLOD4, FKTN, NOL11, IFIH1, UQCRH, COX5B, NDUFS5, RPL7A, INO80C, EDEM2,
THUMPD3, YEATS4, ARL14EP, N4BP2L2, TLE1, TMEM141, MED24, SGO2, TCEA1, OSTM1, PAPSS1, PSMD14, INCENP, ATP6V1E1, DCAF16, MRPL18, SF3B6, ZNF92, ARMC1, SPAST, TMEM50B, ERCC3, PLK3, STRADA, MATCAP2,
HSPH1, RAB10, CALR3, PRPF8, TRIM24, MORC3, USPL1, MYO1E, SP5, RMI2, BTN2A1, MED21, PMS2, SCOC, TM7SF3, PSMA3, GSPT1, NOA1, YARS2, STARD13, RPS2, B4GALT3, TIMCC, SRSF2, COPE,
RARS2, PPM1D, MRPL27, DDX39A, CPSF1, MAT2A, ZNF616, PEX12, PRELID3A, CCND2, CDCA4, CCT2, ACAD8, TMT1B, CLASRP, NSD3, EIF3A, DDX43, ALG1, VPS45, C14orf93, ELAC2, SLC17A5, CFAP210, GNL2,
UFM1, SMC3, CEP78, UBE2Z, FRRS1, FHIT, MALRD1, LCLAT1, CNOT12, FUZ, TOMM5, UXS1, MYL6B, CTCF, SETX, RNPS1, RYK, RB1CC1, SLU7, HNRNPA1, PCGF2, LCA5L, PGP, TSC22D2, EEF1A1,
TMBIM6, SUB1, SYNJ1, SDHA, PRKCSH, CXCL3, ATP2A2, POC1A, HERPUD2, EEF1E1, TMEM67, SLC1A3, SF3A2, FIBP, RPRD2, MAPK8IP3, GALK2, UNC79, KIN, TCTN3, RBBP4, SENP5, NOL8, CDCA5, WDR44,
OAS1, TMOD3, CTDSPL2, HSP90B1, LCA5, USE1, CABLES1, PARP2, TPD52L2, C19orf48P, PFDN5, SYP, C2orf42, ZNF174, RBM15, ALKBH8, SRSF10, UQCC6, COPG2, RNF43, DNAJC25-GNG10, ATP5MK, UGDH, TCAF1, KIF27,
ABHD14A-ACY1, CUL3, UBLCP1, RBAK, ASNSD1, ZNF148
